# L-iditol 2-dehydrogenase (NAD+) activity

Organism: Rattus norvegicus
Source: Gene Ontology annotations
Aspect: molecular function
Evidence codes: EXP inferred from experiment; IBA biological aspect of ancestor; IEA electronic annotation; ISO sequence orthology; ISS sequence or structural similarity

Catalysis of the reaction: L-iditol + NAD+ = L-sorbose + NADH + H+. Acts on a number of sugar alcohols, including (but not limited to) L-iditol, D-glucitol, D-xylitol, and D-galactitol.

Genes annotated directly (1):
- Sord (sorbitol dehydrogenase): enables, EXP PMID:6862079; IEA; ISS; IBA; 1 more

Identifier: GO:0003939
Parent terms: is a alcohol dehydrogenase (NAD+) activity
